Organism: Homo sapiens
Source: Rat Genome Database disease ontology annotations
Evidence codes: IAGP association of genotype and phenotype

Genes annotated directly (1):
- DLST (dihydrolipoamide S-succinyltransferase): IAGP from OMIM; IAGP from ClinVar PMID:25741868; IAGP from ClinVar PMID:28492532

Disease: pheochromocytoma/paraganglioma syndrome 7
A paraganglioma characterized by the development of neuroendocrine neoplasms, known as paragangliomas that has material_basis_in heterozygous mutation in the DLST gene on chromosome 14q24.
Identifier: DOID:0061222
Synonyms: DLST-RELATED CONDITION; Paragangliomas 7; PGL7; PPGL7
Parent terms: is a Hereditary Paraganglioma-Pheochromocytoma Syndromes
